Gamma-aminobutyric acid (GABA) receptors
Homo sapiens, HGNC gene groups

The GABA receptors are a class of receptors that respond to the neurotransmitter gamma-aminobutyric acid (GABA), the chief inhibitory neurotransmitter in the vertebrate central nervous system. There are two classes of GABA receptors: GABA A and GABA B.  GABA A receptors are ligand-gated ion channels (also known as ionotropic receptors), whereas GABA B receptors are G protein-coupled receptors (also known as metabotropic receptors ).

Identifier: HGNC group 562
Child terms with annotated genes: Gamma-aminobutyric acid type B receptor subunits (GABBR) (2); Gamma-aminobutyric acid type A receptor subunits (GABR) (19)

Gamma-aminobutyric acid type B receptor subunits (GABBR) (2):
GABBR1, GABBR2

Gamma-aminobutyric acid type A receptor subunits (GABR) (19):
- GABRA1 (gamma-aminobutyric acid type A receptor subunit alpha1)
- GABRA2 (gamma-aminobutyric acid type A receptor subunit alpha2)
- GABRA3 (gamma-aminobutyric acid type A receptor subunit alpha3)
- GABRA4 (gamma-aminobutyric acid type A receptor subunit alpha4)
- GABRA5 (gamma-aminobutyric acid type A receptor subunit alpha5)
- GABRA6 (gamma-aminobutyric acid type A receptor subunit alpha6)
- GABRB1 (gamma-aminobutyric acid type A receptor subunit beta1)
- GABRB2 (gamma-aminobutyric acid type A receptor subunit beta2)
- GABRB3 (gamma-aminobutyric acid type A receptor subunit beta3)
- GABRD (gamma-aminobutyric acid type A receptor subunit delta)
- GABRE (gamma-aminobutyric acid type A receptor subunit epsilon)
- GABRG1 (gamma-aminobutyric acid type A receptor subunit gamma1)
- GABRG2 (gamma-aminobutyric acid type A receptor subunit gamma2)
- GABRG3 (gamma-aminobutyric acid type A receptor subunit gamma3)
- GABRP (gamma-aminobutyric acid type A receptor subunit pi)
- GABRQ (gamma-aminobutyric acid type A receptor subunit theta)
- GABRR1 (gamma-aminobutyric acid type A receptor subunit rho1)
- GABRR2 (gamma-aminobutyric acid type A receptor subunit rho2)
- GABRR3 (gamma-aminobutyric acid type A receptor subunit rho3)
